Set: DNA replication checkpoint (GO:0000076)
Species: Danio rerio
Database: FishEnrichr library GO Biological Process 2018
Set type: genes annotated to a Gene Ontology biological process

Genes (11):
orc1, tipin, hus1, ticrr, rad9b, cdt1, topbp1, rad9a, cdc6, rad17, timeless
